MP:0000333 decreased bone marrow cell number
Mus musculus, Enrichr library MGI Mammalian Phenotype 2017

Set type: genes associated with a phenotype

Genes (70):
Bcl6, Picalm, Kit, Gata1, Brca2, Elavl1, Il7r, Esrra, Flt3, Hax1, Rassf2, Sirt6, Dst, Sod2, Myc, Csf1, Abcc10, Gja1, Socs1, Rel, Zfp36l2, Slc37a4, Inpp5d, Usp1, Pclaf,
Asxl1, Tnfrsf11a, Kat6a, Tnfsf11, Rbm38, Ptpn2, Pfdn1, Cacna1a, Gab2, Arid5b, Rasa3, Atr, Procr, Rnf8, Csf3r, Ccnd3, Ifng, Phf20, Trp53, Rpl27a, Rag2, Syk, Tle4, Id1, Il7,
Prkdc, Fubp1, Lig4, Bmi1, Ifngr1, Timp1, Ikzf1, Nlk, Dkc1, Flt3l, Abl1, Ebf1, Rhbdf1, Fes, Cxcl12, Hoxb4, Pgm3, Mdm2, Hoxa9, Rps27l
